WAY-632458
Homo sapiens, Probes & Drugs

Targets (4):
- ALDH1A1 (aldehyde dehydrogenase 1 family member A1): biochemical pActivity 4.5
- IMPA1 (inositol monophosphatase 1): biochemical pActivity 4.55
- KDM4E (lysine demethylase 4E): biochemical pActivity 4.65
- RXFP1 (relaxin family peptide receptor 1): biochemical pActivity 4.45
